Organism: Homo sapiens
Source: KEA3, The Kinase Library library
Content: substrates predicted from peptide-array kinase motifs

Predicted substrates (850):
TOPORS, CAPZB, NCF4, EIF3A, EZR, EIF4H, CLK3, MDM4, AMPD2, BARD1, RAB3B, LRP1, ADCY2, KIF14, PA2G4, TNS3, REPS1, ADRA1D, TARDBP, CASR, FCGR2A, DHX15, SPAG9, STK4, RACGAP1,
TTN, ACIN1, ASPSCR1, CCSER1, PHLDB2, NAT10, TRIOBP, MAGEB2, OGFR, MSN, EIF1AY, ARHGAP21, TPD52L2, TBC1D5, ARHGEF2, DUS2, TMEM245, PSIP1, GABBR1, ANXA6, ZAP70, SUN2, ATXN2L, H3-3B, AFDN,
ZNF638, HSP90AB1, MAP1A, PWP2, ILF3, SERPINE1, ELMO2, RAB8B, ABLIM1, TTF1, GIT1, RFC1, SLC6A4, SELENBP1, KCNA5, OBI1, PTPN12, RAI14, EIF4E, RIF1, ANXA1, CUL4B, FGA, HUWE1, MAPK3,
PAPSS2, HCN1, EDNRA, PTEN, RPS14, SRC, GIPC3, PSMD7, CPSF6, TRA2B, MEPCE, PRPF38A, CDC42EP1, GSK3A, FLOT1, RAB35, VDAC1, KMT2D, FYN, ERG, BCL11B, FERMT3, IMMT, NHSL3, CCM2L,
SUDS3, AXIN1, MTMR3, CYBA, PIP4K2A, GNB5, WIPF2, PKP3, MAP4K3, CNOT12, H3C3, CASKIN2, PHF3, IFI16, MYH1, FRMD4B, ZNF687, STK11, HK2, PSEN1, CEP72, UPK3BL1, TERF2IP, ATG4B, NFXL1,
LRRFIP1, ACTA1, GPATCH2L, ASIC2, VPS13B, SOD2, HSP90AA1, SLC20A2, MYO18A, GIGYF2, POLDIP2, KIDINS220, SPIRE1, MIER3, SRPK2, MTMR1, CTNND1, SPN, RRAS, H3C10, ABCE1, PPP6R1, RBM8A, DDX5, CAMSAP1,
CLMN, MAPK1, TANC1, RHBDD1, DOCK4, PKD2, SLC7A5, MTSS1, FER, FYB1, MAEA, SRSF4, SAMD14, CELSR2, STRN, PLPP1, ACTG1, RNF34, RNF7, TNFRSF18, TUBA3E, NOP58, RAB1A, AHNAK, ARFGEF2,
ITCH, BORA, RASA1, H3C11, CCR5, GPR37, MUC1, SPRY2, EBNA1BP2, SPCS2, TNPO1, CORO1A, ANXA5, HDAC4, PAK1, SLC2A13, CDCA3, VAPA, DDX17, SNAPIN, SLC39A10, KCNQ1, BCKDHA, KCNJ12, SSH1,
NUFIP2, MAPK14, LDB1, PPIA, GPRIN1, ERBB4, REEP2, NEO1, MAPK11, FZD6, UFL1, GMPS, RHPN2, KIF1C, ITGB4, LRCH1, GTF2I, GCLM, RING1, CDK2, APTX, JUN, MKI67, BASP1, MAST2,
HNRNPA2B1, AVPR1A, DKC1, DAPK3, HNRNPUL2, FAM120A, CDK5, NR3C1, ACTB, SLC1A5, IDH1, SAC3D1, INCENP, MINK1, FHDC1, CNN1, ARHGAP18, UNK, BCAR1, ARRB1, KCNJ5, EPS8, PRKCD, MYH2, EXOC1,
PPIP5K1, SPIN1, EVA1B, MCM6, SUCLG1, CLK1, GNB4, HELB, RBBP7, HMGXB4, NDN, HSPB1, HINT1, WDR62, KLF4, RCHY1, MYL9, SYNM, VIM, TUBA3D, EIF5B, CHD1L, ADD1, MYH7, SRGAP2,
DLGAP1, P4HB, SRRM3, ANLN, CBX3, PRRC2B, CPD, SHC1, PGK2, NRAP, EVI2A, SMARCD2, ALYREF, VDR, ADRA1A, ATP5IF1, CENPK, SHB, ALDOC, MYH13, SPATS2, AP1M1, DNTTIP2, CAV2, CNNM3,
CEP170B, RET, XRN1, EDF1, ADAR, BLM, HSPB8, SRPK3, PARVA, FAM219A, PKP4, GSDME, REEP3, GJA1, SLC45A4, FIP1L1, TERF2, KCNQ3, ACAP1, SGIP1, KIFC1, CHD1, POLR2E, WDR44, TTC7A,
MORC3, RFX7, JAML, TUBA1C, CDKL5, H3C12, NEDD1, DCLRE1C, CISD1, SHROOM3, TAF2, TUBA1A, TTBK1, MAZ, BDP1, HASPIN, PAK6, H3C6, ACTN4, LIMCH1, NSD2, LPAR1, DMWD, ARPC5, H3-4,
CSPG4, NHERF1, AMOT, H3C8, TNNI1, ABCC4, KLF10, SYDE1, ASAP1, VCL, GMPR2, ACTA2, DST, TNS1, SLTM, PACSIN2, RCC2, PHLPP1, PECAM1, SON, UNG, KHDRBS1, KMT2A, CUX1, SACK1H,
JUND, DOCK7, STXBP3, ARHGEF26, TCF20, IMPDH2, SRRM1, SNRK, RIN2, DOCK10, PINK1, SLITRK4, VANGL1, PHIP, ARHGDIA, PRKCA, LRRK2, DYNLT1, ILK, RPL7, KIAA1549L, PELI1, STK38L, CYTH2, PLEKHH1,
RBM15B, PRKG1, EIF1AX, SRXN1, SF3B1, ZNF830, CYTH3, LIMS1, CD36, CALCOCO2, ABCC5, DSP, CDK1, MYO1C, DCAF7, EXOC5, ATRX, SLC12A2, FNBP4, EIF2AK2, ALDOA, WIPF1, INSR, IDH2, TJP1,
CCNH, SAMSN1, PRR15L, HNRNPA1, KALRN, FANCB, AKAP12, MYH4, UTP15, AIP, NEK1, TRAT1, DYNC1H1, TGM1, SHOC2, RPP25, NCAPH2, LIX1L, PDCD11, DIP2B, WASHC2A, TTC7B, NUP133, SELPLG, SLC12A5,
MICAL1, SETD2, TUBA1B, RAB3C, EEF2K, MYO5B, VPS72, MYO3A, TCEA1, DAPP1, TTC14, XRCC5, PTMA, SASH1, SYK, CHEK2, ADCY9, PKP2, ABL1, FRK, BRAF, CTTN, CDK16, FHOD1, CGN,
TP53BP1, STAM2, FERMT2, PRICKLE1, GSR, BRD8, MAPK10, SNAP23, CD7, CREBBP, KHDC3L, NOS3, METAP2, NHSL1, PIMREG, USP47, PPP1R12A, NUCKS1, RAB3D, NOXO1, DDX21, HYCC2, RAD17, PTGDR2, PACS1,
PARD3B, SNW1, SCAMP4, FOXG1, TPI1, TAOK2, EPS8L1, STK38, FTSJ1, RAB8A, INF2, H3C15, ARF1, MAPK8, MOB3C, TNNT2, MET, DCBLD1, STAG2, LRCH2, FHL1, H1-2, PAK2, TERF1, AFAP1L1,
LTB4R, XPC, ARVCF, PHAX, SCYL1, FXR1, SEC62, KCNJ1, RBBP4, ERBB2, H3-7, FUS, RAB3GAP1, CASP7, UBE2I, ATP2B1, CSMD3, TNFRSF4, RACK1, CARD9, PTPRU, PARD6B, CWC15, STOX2, BAIAP2L1,
BUB3, FSCN1, CLK4, MYH6, ZBTB48, SLK, VRK2, H3C2, RAB44, DPF2, RCOR1, H3-3A, TSPYL2, OBSCN, DCBLD2, USP15, ATXN3, PYM1, EGFR, ATXN2, CYFIP1, MAPK15, CLINT1, LRBA, RUBCN,
LOC102724159, MYOM2, UFD1, KIF20A, UNC13D, ACTC1, CAD, MAP3K5, NCAPH, RGS3, APLP2, H3C14, FLNA, AKT1S1, ECT2, FRYL, CSNK2B, PFKFB2, AK3, PBRM1, FRMD4A, ABL2, RASGEF1A, DLG4, FKBP15,
NUMB, BLVRA, CASP3, RAB10, PLD2, RAF1, OSBPL8, FMNL2, SFPQ, TLN1, GTF3C2, NLGN4X, GIPC1, ACTG2, CTNNA1, TRIR, CAVIN3, PGK1, RASSF1, AMER1, MYOD1, KMT2B, PKM, PKP1, SCAF11,
PLA2G4A, KCNQ2, MATR3, SENP3, CANX, ACSS2, ACTN1, ARF3, FASN, LEO1, UCKL1, MED29, MICALL2, PALM2AKAP2, MAP4K2, JUP, RASGRP3, ATP8B1, RAPH1, DLG5, SUPT5H, CD84, RELA, HNRNPF, CENPT,
MAPK9, MAST3, UBE2O, H3C4, GARS1, KCNMB4, EXPH5, TKT, PI4KA, MRE11, CCDC85C, TPR, RAB1B, DES, TRAF3, MSH6, HAS2, EPRS1, SRPK1, SEPTIN2, SLC6A3, STOX1, STK26, TMEM169, KIF2C,
MCTS1, ZMYM4, MYO9B, MPHOSPH6, MAP7D3, PLEC, CCT3, LRRFIP2, TP53, GPRC5A, EIF4B, AZI2, PRC1, BMPR2, SRRM2, PELI2, PKN2, CD99L2, ARHGAP17, SLC12A1, WWC3, TRRAP, SUPT16H, PRR5L, DNAJC9,
H3C7, CTDSPL, RPL4, RPS28, PTK2, ARHGAP32, CIRBP, CAPN1, MAPT, ATF2, LUC7L2, RASGRP1, WAC, RICTOR, ODF2, MADD, SMCR8, HABP4, MCM3, ARPP21, ATRIP, PDLIM3, ELOA, ACTN3, PRPF31,
ARHGEF12, HOXA5, CETN2, BRCA1, THSD1, AGFG1, RB1, MAD1L1, PLD1, SLC4A1, H3C13, CYS1, EP400, CRIM1, INPPL1, PARVB, BPTF, TNIK, KCTD10, ACTN2, JUNB, HSF4, HNRNPA0, ALDOB, ARHGEF7,
DAB2IP, MARK2, ZMYM3, VCP, CEP250, HNRNPA1L2, EMC2, PCM1, MAP7, PEAR1, TYR, TBC1D2B, P2RY1, TUFM, KRI1, MYO10, RAB3A, MPP1, TAOK1, BIVM-ERCC5, CLDN18, BORCS6, TRPM7, TARS1, SRCAP,
KLF2, CHGB, CDK17, FAM110A, PNP, ENAH, SOCS6, KIF3A, AGPS, NCF1, STX4, RPS20, LARP1, GNB2, TUBA3C, DIAPH1, EPS8L2, SLC49A4, NES, MTSS2, MPIG6B, MAP4K1, RIPK3, MOB3A, PRKRA,
LMNA, TLN2, IL24, APC, NUMA1, ADAM10, TNKS, SMAD4, MYH9, FXYD1, WASHC2C, MAP3K7, NEMF, CDR2L, SLC38A2, SVIL, LASP1, DCK, YES1, RDX, PRAG1, PPP2R1A, STK3, RHO, NR1I2,
SRSF1, DARS1, KLC2, SAFB, PGM2, HNRNPA3, RETREG3, NUP85, KIRREL1, LMCD1, MYBPC1, NAB2, MSX2, MDH2, ERCC5, BMS1, CDCA8, ABT1, SBF1, DSTYK, NSD1, NOSIP, H3C1, PTDSS1, CSNK2A2

Kinase: MEKK2 (mitogen-activated protein kinase kinase kinase 2)
